GO term: glucose-6-phosphate transport
Species: Gallus gallus
Database: Gene Ontology annotations
Description: The directed movement of glucose-6-phosphate into, out of or within a cell, or between cells, by means of some agent such as a transporter or pore. Glucose-6-phosphate is a monophosphorylated derivative of glucose with the phosphate group attached to C-6.
Identifier: GO:0015760
Parent terms: is a hexose phosphate transport
Aspect: biological process
Evidence codes: IBA biological aspect of ancestor; IEA electronic annotation

Genes annotated directly (2):
- SLC37A1 (solute carrier family 37 member 1): involved in, IBA; IEA
- SLC37A4 (solute carrier family 37 member 4): involved in, IBA
